Organism: Xenopus tropicalis
Source: Gene Ontology annotations
Aspect: molecular function
Evidence codes: IEA electronic annotation

Genes annotated directly (1):
- gmps: enables, IEA

GO term: GMP synthase (glutamine-hydrolyzing) activity
Catalysis of the reaction: ATP + XMP + L-glutamine + H2O = AMP + diphosphate + GMP + L-glutamate + 2H+.
Identifier: GO:0003922
Parent terms: is a carbon-nitrogen ligase activity, with glutamine as amido-N-donor
Child terms with annotated genes: GMP synthase activity (1)
